# cholesterol ester storage disease

Organism: Rattus norvegicus
Source: Alliance of Genome Resources disease annotations
Evidence codes: IEA electronic annotation; IMP mutant phenotype

A lysosomal acid lipase deficiency characterized by onset in childhood or later of progressive accumulation of cholesteryl esters and triglycerides primarily in the liver and spleen.

Associated genes (2):
- Lipa (lipase A, lysosomal acid type): implicated via orthology, IEA based on LIPA (Hsa)
- Tspo (translocator protein): implicated, IMP PMID:29074640; IMP (Tspo<em1Vpl>) PMID:29074640; IMP (Tspo<em2Vpl>) PMID:29074640

Identifier: DOID:14502
Synonyms: cholesteryl ester storage disease; partial cholesterol ester hydrolase deficiency; partial LAL deficiency; partial LIPA deficiency; partial lysosomal acid lipase deficiency
Parent terms: is a lysosomal acid lipase deficiency
